interleukin-23 receptor complex (GO:0072536)
Mus musculus, miEAA, GO Annotations indirect mature

microRNAs (5):
mmu-miR-375-3p mmu-miR-674-5p mmu-miR-505-5p mmu-miR-3473d mmu-miR-1894-5p
